# GO0001768 establishment of t cell polarity

Organism: Mus musculus
Source: miEAA, miRWalk GO mature

microRNAs (3):
mmu-miR-124-3p, mmu-miR-19b-3p, mmu-miR-30e-5p
